CNS metastases
Homo sapiens, Enrichr library DisGeNET

Set type: genes associated with a disease
Resource: https://www.disgenet.org

Genes (24):
- PIK3CA (phosphatidylinositol-4,5-bisphosphate 3-kinase catalytic subunit alpha)
- BCL2A1 (BCL2 related protein A1)
- NT5E (5'-nucleotidase ecto)
- BRAF (B-Raf proto-oncogene, serine/threonine kinase)
- AKT1 (AKT serine/threonine kinase 1)
- ALK (ALK receptor tyrosine kinase)
- NTRK1 (neurotrophic receptor tyrosine kinase 1)
- PIK3CG (phosphatidylinositol-4,5-bisphosphate 3-kinase catalytic subunit gamma)
- CD276 (CD276 molecule)
- TERT (telomerase reverse transcriptase)
- MIR29A (microRNA 29a)
- EGFR (epidermal growth factor receptor)
- CSF2 (colony stimulating factor 2)
- MYCN (MYCN proto-oncogene, bHLH transcription factor)
- RTL1 (retrotransposon Gag like 1)
- TP53 (tumor protein p53)
- PIK3CD (phosphatidylinositol-4,5-bisphosphate 3-kinase catalytic subunit delta)
- LAMC2 (laminin subunit gamma 2)
- MAGEA3 (MAGE family member A3)
- KRAS (KRas proto-oncogene, GTPase)
- PTEN (phosphatase and tensin homolog)
- ERBB2 (erb-b2 receptor tyrosine kinase 2)
- MLANA (melan-A)
- PIK3CB (phosphatidylinositol-4,5-bisphosphate 3-kinase catalytic subunit beta)
